Organism: Homo sapiens
Source: ChEA3 tissue library, cervix
Content: genes co-expressed with the factor in samples of this tissue

Co-expressed genes (300):
RAB11FIP3, GPSM1, FBXO31, SLC38A10, CTNS, USP20, MEGF8, SNX21, RHBDF1, ARHGEF17, HDAC7, OSBPL5, ZBTB4, TMEM132A, FYCO1, PSKH1, TBC1D16, NCDN, MIB2, LZTS2, FOXL2, RAI1, LTBP3, PIP5K1C, VASN,
EPHB4, DAGLA, MXD4, PLEKHM2, SLC12A4, CD81, CD99L2, TP53I13, MAPK7, WFS1, PPP1R12C, TNS2, EGLN2, WDR81, ATXN7L3, DGCR2, CHPF, MAP3K10, ADAMTS10, UBXN6, RUSC2, DVL2, NAGLU, GHDC, EEIG1,
MAP3K3, SPATA20, IDUA, HIP1R, TMEM115, MRTFA, PATZ1, SGSM2, RAB3IL1, MAU2, BIN1, TSKU, STARD3, EXOC7, DBN1, CSNK1G2, LRP3, SIX5, FHIP2B, DAPK3, ARAP1, FAM53B, LEMD2, MRC2, AGAP3,
RERE, PLXND1, DYRK1B, KLHL21, NECAB3, SLC35E2B, USP19, NFE2L1, CTIF, EVA1B, MAML1, KRABD3, TMEM259, TMEM240, CAMKK1, SSC5D, CLCN7, RANBP10, SMG6, MTCH1, MTSS2, RNF123, WDR6, SLC6A9, MICAL1,
VGLL4, CHST3, IP6K1, PGAP3, SUMF1, TRIM35, ZNF512B, C1RL, SCAP, PLD3, DNAAF8, MBD3, PNPLA6, ZC3H7B, ZNF575, SHISAL1, DMPK, MLLT6, CAMTA2, PLXNB1, SH3PXD2B, CSDC2, MAST2, SCARF2, PCBP4,
ACAP3, FBXL19, FOXK2, ECE1, FBLN1, MEIS2, KLHL22, ANKRD9, CIC, CALHM2, DHRS12, CDC42EP1, SH3PXD2A, THEM6, SLC39A13, TRADD, IRF2BP1, LRP1, LDB1, TSPAN4, ARHGEF2, SLC2A8, PNPLA2, VAC14, ARHGEF10L,
KANK2, BRD1, FLYWCH1, TEPSIN, PFKL, BAHCC1, ZNF646, DGKQ, PHETA1, CASKIN2, PTOV1, SLC1A5, CYTH3, SPPL2B, TIMP2, DENND4B, RHOB, HDAC5, PBX1, CROCC, LZTR1, PBXIP1, ORMDL3, DLG4, SLC35C1,
CSNK1D, RP5-1187M17.10, ZDHHC8, CUL7, PTPN23, HPS1, PHF1, CAPN10, NAALADL1, ANAPC2, TNRC18, ATP2B3, SOX12, TSPAN9, HOMER3, ABTB2, DPP7, MEF2D, KCTD2, MAPK8IP3, NISCH, INPP5E, TAOK2, SLC4A2, LRIG1,
PARP10, CNNM3, CEP131, CLUH, TSC2, SAMD14, NLGN2, SPSB3, ABR, TMEM198, TAB1, CYP2F2P, TLE3, OBSL1, PCED1A, SCRIB, SNRNP70, CTDSP2, B4GALT7, TEAD2, RAB11FIP5, TRAM2, CNOT12, THAP8, KDM4B,
GRK6, TMEM201, NACC2, ZBTB22, SDF4, IFT140, UNK, PKD1, SBF1, SGSM3, CENPT, TCIRG1, IRS2, KCTD13, ZNF213, NPDC1, COL12A1, SELENOO, ZCCHC24, NOD1, HHIPL1, CRAMP1, ZNF687, ABCC1, PRMT2IP,
VAT1, RCN3, PCNX3, ZFYVE28, COL1A1, NDRG4, ZNF598, IER5L, SETD1B, DDAH2, FDXR, PLXNB2, LOXL1, SLC38A12, MAP4, MEIS3, FZD7, GRAMD1A, NBL1, HYAL2, ADAMTS7, REPIN1, PGAP6, C15orf62, CUL9,
SLC16A11, NR2F6, BAMBI, SQSTM1, NHLRC4, MGAT4B, GPAA1, RBPMS, HEXD, ZNF48, SPSB1, TEX264, FURIN, LMF2, RFNG, CCDC92, SESN2, BACE1, MAPRE3, DEAF1, FAM234A, PPM1M, SAP30L, UBALD1, MGRN1

Transcription factor: ZBTB47 (zinc finger and BTB domain containing 47)
